Organism: Aspergillus nidulans FGSC A4
Source: Gene Ontology annotations
Aspect: molecular function
Evidence codes: IBA biological aspect of ancestor; IEA electronic annotation

Genes annotated directly (4):
- ANIA_06678 (fanconi-associated nuclease 1): enables, IBA
- fen1 (multifunctional nuclease RAD27): enables, IBA; IEA
- ANIA_11052: enables, IEA
- ANIA_03035: enables, IEA

Further genes annotated to more specific terms (6):
- ANIA_00437 (putative DNA repair protein)
- rat1
- ysh1 (cleavage polyadenylation factor subunit YSH1)
- ANIA_00730
- ANIA_00141 (tRNA (uracil(54)-C(5))-methyltransferase)
- ANIA_10962 (DNA cross-link repair protein PSO2)

GO term: 5'-3' exonuclease activity
Catalysis of the hydrolysis of ester linkages within nucleic acids by removing nucleotide residues from the 5' end.
Identifier: GO:0008409
Parent terms: is a exonuclease activity
Child terms with annotated genes: 5'-3' RNA exonuclease activity (3); 5'-3' DNA exonuclease activity (5)
